# oxidized pyrimidine nucleobase lesion DNA N-glycosylase activity

Organism: Dictyostelium discoideum
Source: Gene Ontology annotations
Aspect: molecular function
Evidence codes: IBA biological aspect of ancestor; IEA electronic annotation

Catalysis of the removal oxidized pyrimidine bases by cleaving the N-C1' glycosidic bond between the oxidized pyrimidine and the deoxyribose sugar. The reaction involves formation of a covalent enzyme-pyrimidine base intermediate. Release of the enzyme and free base by a beta-elimination or a beta, gamma-elimination mechanism results in the cleavage of the DNA backbone 3' of the apyrimidinic (AP) site.

Genes annotated directly (1):
- apnB (hypothetical protein): enables, IBA; IEA

Identifier: GO:0000703
Synonyms: oxidized pyrimidine base lesion DNA N-glycosylase activity
Parent terms: is a oxidized base lesion DNA N-glycosylase activity
